Organism: Xenopus tropicalis
Source: Gene Ontology annotations
Aspect: biological process
Evidence codes: ISS sequence or structural similarity

Genes annotated directly (1):
- nphp3 (nephronophthisis 3 (adolescent)): acts upstream of or within, ISS

Further genes annotated to more specific terms (1):
- plekha4 (pleckstrin homology domain containing, family A (phosphoinositide binding specific) member 4)

GO term: regulation of Wnt signaling pathway, planar cell polarity pathway
Any process that modulates the frequency, rate or extent of Wnt signaling pathway, planar cell polarity pathway.
Identifier: GO:2000095
Synonyms: regulation of PCP pathway; regulation of Wnt receptor signaling pathway, planar cell polarity pathway; regulation of Wnt receptor signalling pathway, planar cell polarity pathway; regulation of Wnt-activated signaling pathway, planar cell polarity pathway
Parent terms: is a regulation of non-canonical Wnt signaling pathway
Regulates: regulates Wnt signaling pathway, planar cell polarity pathway
Child terms with annotated genes: positive regulation of Wnt signaling pathway, planar cell polarity pathway (1)
